# GSX2 (GS homeobox 2)

Organism: Homo sapiens
Source: ChEA3 tissue library, all tissues
Content: genes co-expressed with the factor in samples of this tissue

Co-expressed genes (299):
NR2E1, CNN3, GHRH, AC079150.2, CDO1, SLITRK2, MACIR, FAM181A, HMGCS1, TSPAN3, HMGN2, SSXP10, SNCAIP, TTYH1, FAM171B, LIX1, VEPH1, MOXD1, OLIG2, HS6ST2, CREB5, TAF7, FOXG1, SNRPEP5, ASCL1,
TMSB15A, EEF1A1P20, GLUD1P2, RPL38P1, POU3F3, MAGED1, RPRML, BRD7P4, RO60, GLUD1P6, PSMC6, HMGN3, LHFPL6, CKB, ERCC6L2, SH3BGRL, RHOT1P1, RPE65, RP3-388M5.8, DLX1, CPLX3, ABC14-864958H18.2, IDSP1, VCAM1, RCN2,
FEZF2, MSMO1, RTN3, RP11-15K19.2, RP11-100G15.7, ENDOV, PCDH11X, ERLEC1P1, DLX2, WDR45BP1, HNRNPC, YWHAQ, RPS3AP42, GPM6B, GADD45G, GCSH, PCDHGB4, SLC35E2A, EIF4A1P11, IFT81, SRP9, ZNF474, MTRNR2L12, RBMX2P5, JAG1,
PRDM13, OR7E117P, PAIP2, PFN2, CTD-2517O10.5, IDI1, RFX4, CHD7, RP11-386G11.11, ZNF397, RP11-81A1.3, ARB2A, ZNF449, SLC44A5, BTBD17, SUV39H2, MMD2, RP11-539G18.1, CTNNB1, STRAP, PTBP2, SFTA3, RP5-1049N15.2, ZNF558, AL365181.1,
RPL23AP30, GAN, PNRC2, HNRNPH2, SRI, HMGN2P27, GOLGA7, HSPE1P6, SEPTIN11, CDKL3, MTERF1, CYP4F60P, PLA2G4B, RP11-673D15.7, OR13E1P, MAPK1IP1L, MAGED2, PDPN, CTAGE14P, MAGED4B, GNG5, PSPHP1, RP11-697N18.2, ACAT2, F2R,
EID1, NGRN, ZNF883, CTC-209L16.1, RP11-208G20.2, FAM106A, PTCD3, WSB1, RP11-321C24.4, CH17-39B16.1, PCDHAC1, OTUB2, HNRNPA1P52, CDC42EP4, TMEM47, FEZ1, RP11-157G21.2, HNRNPA3P7, RBMX, NUDT12, FABP7, MBIP, COX7A2P2, HDX, SEMA5B,
HDAC9, CTB-50E14.5, ST8SIA1, ATP6V1G1P3, SKA2, ZNF260, FTLP6, LINC00674, BBS10, ZRANB2, PNMA1, IQCC, ANKRD20A7P, POLI, CCNJ, TOX, DLX6, RP11-457M11.6, DUSP8P1, DLL1, RP11-347J14.4, TMEM98, E2F6, WDR17, RPL7AP26,
PHB1P9, HSF2, EIF4A1P12, PTP4A1, NCAN, LYPD1, CNTNAP3P2, PTPRZ1, FANCD2OS, SNRPE, TUBB2BP1, HNRNPK, KATNBL1P6, HNRNPR, CTA-253N17.1, TMPRSS5, CMAS, APC, SHLD2P2, HMGCR, ATF7IP, PCDHB5, UFSP2, ZNF730, RP11-384C12.1,
ZNF92, SPECC1, RP11-656G20.1, LMO1, MACROH2A2, DDX5, KHDRBS2, CFL1P1, RP11-46I8.1, DMRTC1, FAM110B, EIF2B1, EPHA3, TMSB15B, GOLGA2P8, FKBP3, RP11-449H3.2, ST6GALNAC5, DOK5, SLC10A5, RFX3, PRKAB1, RP11-3K24.1, DRD3, RP11-1012A1.4,
PDSS1, RPS15AP17, TMEM184C, RP11-481N16.1, UNC50, PCDH11Y, RPS20P21, RAB8B, ESD, SOX6, ADPRS, USP38, CTD-2331H12.5, GLO1, RP11-793K1.1, VTA1, SPA17, RPL7AP30, CYP51A1, HNRNPA1P12, CROT, AL135791.1, HNRNPA1P22, POMGNT2, ENOPH1,
NKX2-1, HOMEZ, AC129778.2, THAP10, CDK20, HDHD2, BDH2P1, SETBP1, PNMA3, TSPAN6, VBP1, CBX5, RP11-104G3.7, KCNK10, HSPE1P8, BRINP3, AC004076.9, ST6GALNAC3, SQLE, CRISPLD1, EPHA4, ZNF468, HES5, KIFBP, PSPH,
HAUS3, LINC03124, DDHD2, AASDHPPT, RGS20, KRT8P12, RP11-242D8.2, AC013470.6, RP11-778J16.2, FZD3, RHEB, TRDMT1, CDH2, ARL2BP, RP11-79P5.10, ANKRD54, PLPP3, PYURF, VDAC3P1, UBE2D3, AC013268.3, RP11-104G3.2, STRIP2, KLHL7
